Organism: Homo sapiens
Source: Enrichr
Each entry lists genes read from a pathway figure of a published paper.

IL5, IL33, IL4, IL31, TSLP, IL13, IL25 (PMC7073187 F1)
IL22, IL1B, NOTCH2, KIT, LTBR, IL22B, AHR (PMC3797199 F1)
MAVS, IFNG, NLRP3, TLR9, FPR1 (PMC7281786 F5)
MAF, GSK3B, CDK6, CDK4, MYC, FGFR3 (PMC7865460 F3)
SMAD3, SMAD2, EGF, STAT3, HGF, TWIST1 (PMC7017008 F2)
RHOA, SRC, BAD, CDH1, BAX, MTOR, ATF4 (PMC7037210 F1)
LYN, RASGRP1, CACNA2D4, PTH1R, ADRA1A (PMC7968835 F3)
CASP9, CDKN1A, BAD, NKX3-1, PTEN (PMC4370592 F6)
IL1B, IRAK1, BCL2L1, TNFRSF10B, TNFRSF10A, TRAF2, TNFSF10, RIPK1 (PMC7893136 F3)
SRC, ERBB4, ERBB2, BAX, GRB2, PDK1, MTOR (PMC7557502 F1)
CBS, GLDC, BHMT, CTH, MTHFR, MTR, DHFR (PMC7864012 F2)
C1S2, C1S1, TCN1, CP, C3 (PMC3518557 F1)
IFNGR1, IFNGR2, IFNG, TGFBR1, TGFBR2 (PMC6397698 F4)
EGR1, NIN, NAB1, HDAC2, CD34 (PMC6952548 F7)
PCNA, RB1, BAD, E2F1, E2F2, E2F3, EZH2, DHFR (PMC3713495 F4)
MAK, CCR7, RICTOR, MTOR, TLR4, ICAM1, FOXO1 (PMC6896163 F2)
PARG, CYFIP1, PKN1, GFAP, CRAT, C2 (PMC7202451 F7)
EPO, BDNF, BCL2, BAX, EPOR, JAK2 (PMC6554373 GA)
FES, TIE1, RAC1, FYN, FOXO1 (PMC6562915 F2)
IMPACT, APC, TBK1, ENPP1, IRF3, BAX, CGAS, SLC19A1 (PMC8029610 F2)
LATS2, LATS1, DNMT3B, DNMT1, STK4 (PMC6536409 F7)
KDM4C, TSC2, TSC1, EIF2A, ATF4 (PMC7039202 F4)
CXCL8, ERAP1, ERAP2, CXCL2, CXCL1, CARD14 (PMC5705427 F3)
HAL, CAD, HP, PRY, LIF, CLTA, LORICRIN (PMC7525161 F7)
EGR1, TF, SP1, STAT3, TRF, TRADD (PMC3954954 F6)
C5, PCM1, MT3, C2, C3 (PMC6750724 F5)
AMT, ATM, MET, ADA, ATR (PMC8024183 F7)
MTNR1B, ACE, AANAT, ASMT, GAA, OGT (PMC6760925 F5)
CCR2, CCL12, APOA1, CCL2, CCR5, CCR3 (PMC5016689 F7)
APC, CAT, WNT3A, LRP6, LRP5 (PMC7369957 F1)
IL22, SYK, CARD9, IL22B, NLRP3, NLRC4, IL18, EGFR (PMC7595283 F1)
SOX2, CDK6, CDK1, NANOG, CXCL14, IGF1R (PMC7407311 F7)
SMAD3, SMAD2, SMAD4, SMAD7, TGFBR2 (PMC7961018 F1)
NAMPT, KLF15, SIRT1, MTOR, CLOCK (PMC7601443 F3)
BDNF, KEAP1, IGF1, SIRT1, NGF, FOXO3 (PMC2477698 F1)
MYD88, APC, IRF5, IRF3, IFNG, TLR8, TLR3 (PMC7158685 F1)
ACLY, LDHA, FASN, MYC, SLC1A5, KRAS, GLS, HIF1A (PMC4939711 F1)
SRC, JUN, FOS, KRAS, CDC42 (PMC6750278 F1)
APC, LRP6, LRP5, ROR2, NLK (PMC2975490 F1)
BMP4, CD4, SMO, CCNI, MMP2, BCL2, RHO, MMP9 (PMC7555769 F3)

Collection: PFOCR Pathways 2023
